# inflammatory bowel disease

Organism: Mus musculus
Source: Alliance of Genome Resources disease annotations
Evidence codes: IEA electronic annotation; TAS traceable author statement

An intestinal disease characterized by inflammation located in all parts of digestive tract.

Associated genes (65):
- Adipoq (adiponectin, C1Q and collagen domain containing): marker via orthology, IEA based on ADIPOQ (Hsa)
- Ager (advanced glycosylation end product-specific receptor): marker via orthology, IEA based on AGER (Hsa)
- Agt (angiotensinogen): implicated via orthology, IEA based on AGT (Hsa)
- Akp3 (alkaline phosphatase 3, intestine, not Mn requiring): implicated via orthology, IEA based on ALPI (Hsa)
- Alpi (alkaline phosphatase, intestinal): implicated via orthology, IEA based on ALPI (Hsa)
- Alppl2 (alkaline phosphatase, placental-like 2): implicated via orthology, IEA based on ALPI (Hsa)
- Ang (angiogenin, ribonuclease, RNase A family, 5): marker via orthology, IEA based on ANG (Hsa)
- Ang2 (angiogenin, ribonuclease A family, member 2): marker via orthology, IEA based on ANG (Hsa)
- Ang3 (angiogenin, ribonuclease A family, member 3): marker via orthology, IEA based on ANG (Hsa)
- Ang4 (angiogenin, ribonuclease A family, member 4): marker via orthology, IEA based on ANG (Hsa)
- Ang5 (angiogenin, ribonuclease A family, member 5): marker via orthology, IEA based on ANG (Hsa)
- Ang6 (angiogenin, ribonuclease A family, member 6): marker via orthology, IEA based on ANG (Hsa)
- Ankzf1 (ankyrin repeat and zinc finger domain containing 1): implicated via orthology, IEA based on VMS1 (Sce)
- Ano6 (anoctamin 6): implicated via orthology, IEA based on ANO6 (Hsa)
- B2m (beta-2 microglobulin): implicated via orthology, IEA based on B2M (Hsa)
- Cd40lg (CD40 ligand): implicated, TAS (Tg(Igh-V-CD40lg)#Tsub) PMID:15128830
- Crp (C-reactive protein, pentraxin-related): implicated via orthology, IEA based on CRP (Hsa)
- Epb41 (erythrocyte membrane protein band 4.1): implicated via orthology, IEA based on cora (Dme)
- Epb41l1 (erythrocyte membrane protein band 4.1 like 1): implicated via orthology, IEA based on cora (Dme)
- Epb41l2 (erythrocyte membrane protein band 4.1 like 2): implicated via orthology, IEA based on cora (Dme)
- Epb41l3 (erythrocyte membrane protein band 4.1 like 3): implicated via orthology, IEA based on cora (Dme)
- Esr2 (estrogen receptor 2 (beta)): implicated via orthology, IEA based on Esr2 (Rno)
- Fgf23 (fibroblast growth factor 23): marker via orthology, IEA based on FGF23 (Hsa)
- Gstm1 (glutathione S-transferase, mu 1): implicated via orthology, IEA based on GSTM1 (Hsa)
- Gstm2 (glutathione S-transferase, mu 2): implicated via orthology, IEA based on GSTM1 (Hsa)
- Gstm3 (glutathione S-transferase, mu 3): implicated via orthology, IEA based on GSTM1 (Hsa)
- Gstm6 (glutathione S-transferase, mu 6): implicated via orthology, IEA based on GSTM1 (Hsa)
- Gstt1 (glutathione S-transferase, theta 1): implicated via orthology, IEA based on GSTT1 (Hsa)
- Hpgd (hydroxyprostaglandin dehydrogenase 15 (NAD)): marker via orthology, IEA based on HPGD (Hsa)
- Hspa5 (heat shock protein family A (Hsp70) member 5): marker via orthology, IEA based on HSPA5 (Hsa)
- Icam1 (intercellular adhesion molecule 1): implicated via orthology, IEA based on ICAM1 (Hsa)
- Igf2 (insulin-like growth factor 2): marker via orthology, IEA based on Igf2 (Rno); IEA based on IGF2 (Hsa)
- Igfbp3 (insulin-like growth factor binding protein 3): implicated via orthology, IEA based on IGFBP3 (Hsa)
- Il10 (interleukin 10): implicated, TAS (Il10<tm1Cgn>) PMID:8770874; TAS (Il10<tm1Cgn>) PMID:8402911; TAS (Il10<tm1Cgn>) PMID:17617560; 1 more | implicated via orthology, IEA based on IL10 (Hsa)
- Il16 (interleukin 16): implicated via orthology, IEA based on bbg (Dme)
- Il1rn (interleukin 1 receptor antagonist): implicated via orthology, IEA based on IL1RN (Hsa)
- Il2 (interleukin 2): implicated, TAS (Il2<tm1Hor>) PMID:8402910
- Il21r (interleukin 21 receptor): marker via orthology, IEA based on IL21R (Hsa)
- Il2ra (interleukin 2 receptor, alpha chain): implicated, TAS (Il2ra<tm1Dw>) PMID:7584142
- Il33 (interleukin 33): implicated via orthology, IEA based on IL33 (Hsa)
- Klkb1 (kallikrein B, plasma 1): implicated via orthology, IEA based on Klkb1 (Rno)
- Ltf (lactotransferrin): marker via orthology, IEA based on LTF (Hsa)
- Map3k7 (mitogen-activated protein kinase kinase kinase 7): implicated, TAS (Map3k7<tm1Aki>) PMID:26132627
- Mst1 (macrophage stimulating 1 (hepatocyte growth factor-like)): implicated via orthology, IEA based on mst1 (Dre)
- Mthfr (methylenetetrahydrofolate reductase): implicated via orthology, IEA based on MTHFR (Hsa)
- Muc2 (mucin 2): implicated, TAS (Muc2<tm1Avel>) PMID:24945909; TAS (Muc2<wnn>) PMID:18318598; TAS (Muc2<eey>) PMID:18318598
- Nfil3 (nuclear factor, interleukin 3, regulated): implicated, TAS (Nfil3<tm1Pbro>) PMID:24442434
- Nos2 (nitric oxide synthase 2, inducible): marker via orthology, IEA based on Nos2 (Rno)
- Npsr1 (neuropeptide S receptor 1): implicated via orthology, IEA based on NPSR1 (Hsa)
- Pdgfb (platelet derived growth factor subunit B): marker via orthology, IEA based on PDGFB (Hsa)
- Pdzd2 (PDZ domain containing 2): implicated via orthology, IEA based on bbg (Dme)
- Pik3c3 (phosphatidylinositol 3-kinase catalytic subunit type 3): implicated via orthology, IEA based on pik3c3 (Dre)
- Rab11a (RAB11A, member RAS oncogene family): implicated via orthology, IEA based on Rab11 (Dme)
- Rab11b (RAB11B, member RAS oncogene family): implicated via orthology, IEA based on Rab11 (Dme)
- Runx3 (runt related transcription factor 3): implicated, TAS (Runx3<tm1Yg>) PMID:15514019
- Slc11a1 (solute carrier family 11 (proton-coupled divalent metal ion transporters), member 1): implicated via orthology, IEA based on SLC11A1 (Hsa)
- St6galnac1 (ST6 (alpha-N-acetyl-neuraminyl-2,3-beta-galactosyl-1,3)-N-acetylgalactosaminide alpha-2,6-sialyltransferase 1): implicated, TAS (St6galnac1<em1Len>) PMID:35303419
- Stat3 (signal transducer and activator of transcription 3): implicated, TAS (Stat3<tm1Flv>) PMID:14623907; TAS (Stat3<tm1Flv>) PMID:12571365; TAS (Stat3<tm1Dlv>) PMID:20042677
- Tcra (T cell receptor alpha chain): implicated, TAS (Tcra<tm1Mom>) PMID:18242214; TAS (Tcra<tm1Mom>) PMID:8104709
- Tgfb1 (transforming growth factor, beta 1): implicated via orthology, IEA based on TGFB1 (Hsa)
- Themis (thymocyte selection associated): implicated via orthology, IEA based on Themis (Rno)
- Tnf (tumor necrosis factor): implicated, TAS PMID:10204494; TAS (Tnf<tm2Gkl>) PMID:10204494; TAS (Tnf<tm2.1Gkl>) PMID:23977323; 2 more
- Tpmt (thiopurine methyltransferase): marker via orthology, IEA based on TPMT (Hsa)
- Vegfa (vascular endothelial growth factor A): marker via orthology, IEA based on VEGFA (Hsa)
- Xbp1 (X-box binding protein 1): implicated, TAS (Xbp1<tm2Glm>) PMID:18775308

Further genes annotated to more specific terms (206):
Scnn1b, Ocln, H2-K1, Arg1, Prf1, Scnn1a, H2-Ab1, Crhr2, Mki67, F2, Atp5f1a, Lct, Akt1, Il10rb, Pon1, Msh2, Fut2b, Serpina1e, 4930544G11Rik, Cyp3a41a, Tacr2, Gnai2, Trpv1, Il17a, Ppargc1a,
Pdgfra, Tacr1, Mir31, Cckbr, Thbd, Icos, Efs, Pdgfrb, Retn, Abcb1a, Ifng, Havcr1, Mmp2, Cyp24a1, Atg16l2, Serpina1d, Hsf1, Ntrk2, Cyp3a41b, Cyp3a25, H2-M10.1, Cyp3a59, Ikbkb, Sis, H2-Q10,
Nod2, H2-Q1, Ptgs1, Cldn1, Col6a3, Fut2, Irgm2, Irf5, Cyp3a11, Ucn, Hmox1, Aqp7, Hp, Serpine1, Fcgr3, Fcgr2b, Igf1r, Apoa4, Atp5f1d, Madcam1, Vip, Fas, Hnmt, Il23r, Ptpn22,
Kdr, Foxp3, Ccl2, Mbl2, Cxcr3, Bglap3, Serpina1a, Btnl2, Inava, Ccr3, Bcl2, Mmp9, Col18a1, Acsm3, Il10ra, Npy, Chuk, Rhob, H2-M10.2, Bpi, Mif, Cdkn1a, Bglap2, Brinp3, Gpx1,
Duox2, Col1a1, Bglap, Vipr1, Cxcr4, Sell, H2-T23, Mtrr, Slc22a5, Slc22a21, Nfkbia, Igtp, Rela, Rnd3, Pikfyve, Ptgs2, Hspa4, Pgf, Kcnma1, H2-M10.4, Gc, Mir155, Mmp1a, Pbrm1, F13a1,
Ntrk1, Socs3, Mapk1, H2-Q4, Egfr, Gata3, Htra1, Tlr4, Cat, Itga4, Plaur, Cyp3a16, Hamp, Ptger4, Ephb2, H2-Q7, Nfe2l2, Rhod, Bmp6, Ccl20, Rhoa, Rhoc, Il1b, H2-M3, Cyp3a44,
Tnfaip3, H2-Q6, Ccl7, Arrb1, Tnfrsf1b, Tnfsf15, Jak2, Fgf10, Serpina1b, Anxa1, Mapk3, Hamp2, Atg16l1, Irgm1, Ugt1a1, Tnfrsf1a, Il6, Hmgb1, Csf3, Fasl, Tlr2, H2-Q2, Cxcr2, Pon3, Lrrk2,
Tlr3, Fcgr4, Selp, Ccl12, Nos3, Gpx2, Chrna7, Cyp3a13, Alox12, Fga, Ca1, Apln, Adrb2, Adam17, H2-Q8, Il17f, Cd40, H2-M2, Fgf7, Slc6a14, Abcb1b, Serpina1c, Tac1, Mpo, Adrb3,
H2-D1, Hfe, Vcam1, H2-L, Tff1, Ucn2

Identifier: DOID:0050589
Synonyms: inflammatory bowel diseases
Parent terms: is a gastroenteritis; is a intestinal disease
Child terms with annotated genes: colitis (180); inflammatory bowel disease 17 (1); inflammatory bowel disease 10 (2); inflammatory bowel disease 12 (1); inflammatory bowel disease 19 (3); inflammatory bowel disease 1 (1); inflammatory bowel disease 13 (2); inflammatory bowel disease 14 (1); inflammatory bowel disease 16 (1); inflammatory bowel disease 28 (1); inflammatory bowel disease 25 (1); inflammatory bowel disease 29 (1); Crohn's disease (94); Neonatal Inflammatory Skin and Bowel Disease (2)
